Organism: Homo sapiens
Source: Enrichr library Rummagene signatures
Set type: gene sets mined from supplementary tables of open-access papers
Resource: https://rummagene.com/

Labelled up (269):
SETD3, ARHGEF12, NFATC3, CHN1, ARIH1, ATXN10, PPP1R12A, IPO11, UBQLN1, ZFAND6, FADS2, BNC2, DCAF1, AARS1, FANCL, JADE1, TXNDC11, PTGR1, PLEKHM1, MAP3K5, HIPK2, SUMF1, HINFP, ASAP1, BTBD7,
FBXW4, ELP3, ARHGAP12, SRBD1, MTHFD1L, ACVR2A, ILRUN, ARPC2, STK3, CTBP2, NCKAP1, PAPPA, AKT3, SMN2, ZDHHC4, LPIN1, CCDC57, FCHO2, ITCH, FAM53B, UXS1, BANP, PDHX, ETFA, GCLM,
USP6, PAN3, MEMO1, LSM14A, L3MBTL4, SNX5, SEC24B, DERL1, CD44, NFATC2, TLCD4, SETD2, PTP4A2, PARP4, RBPMS, RBMS3, FANCA, NUP35, CREBBP, METTL3, DHTKD1, RAB2A, ASH2L, MCTP2, PI4KA,
RSF1, HM13, TRRAP, WDR41, PTBP3, AGFG1, PRDM10, TTC13, RIPK1, MIB1, ANKRD26, SATB2, TTBK2, PPP4R1, BARD1, ARHGAP10, FASTKD1, GGA3, IARS1, PICALM, CRIM1, IQGAP1, CNOT2, RPL29, POM121,
RAB11FIP1, TNPO3, PCNX1, ACOXL, UBR1, ASCC3, KHDC4, GAB3, LRBA, PHIP, BCR, DHDDS, SSH2, FBXL18, ATP2B4, ERMP1, WAPL, MED13L, HPS5, NCOA6, CAPZA1, ETNK1, VMP1, ZNF148, WWC2,
SDHAF2, SNX25, ACOT9, POLA2, UNC79, AAGAB, EPS15, NFATC2IP, UBP1, PARP8, HNRNPCL1, PIKFYVE, TSG101, KDM4B, SANBR, AP3D1, SYNE1, SLC20A2, TBCD, TADA2A, TMEM245, NUP160, BAZ1A, ZYG11A, PPFIA1,
TJP1, NCAPD3, TNS4, MYO9B, TMEM138, CFLAR, ERBIN, GRID2, ATF2, HNRNPC, SNX7, REXO4, MGA, MYO19, NOL10, NRF1, CSE1L, RBM39, RASA2, PIGP, HNRNPCL4, PTPRG, RTN4, STX6, TAF1,
POM121B, TARS2, RNF19B, HIP1, MNMIP1, PRDX3, PAPSS1, AACS, PRRC2C, UQCRC2, SEC22A, UBA2, RICTOR, FANCI, NPLOC4, BIRC6, SLC33A1, CLK1, TMEM181, CCDC126, MBOAT2, CORO1C, TMEM165, B4GALT6, ILF2,
MTMR3, ANKLE2, TBCEL, PTPN12, SLC15A4, UBE2K, HNRNPCL2, PCCA, BABAM1, MRPL30, PUM1, SNX27, ABHD2, RAC1, PDIA3, TBC1D12, HIPK3, AXIN1, SLC9A8, HAUS6, SMN1, VASP, ARHGAP26, MID1, PARN,
QTMAN, UBXN7, GSAP, RC3H2, ETF1, MAT2A, RMDN3, CASP9, TAF1L, RASSF8, NSD2, SFMBT2, FNDC3B, SETBP1, USP36, ZKSCAN1, ELOVL5, ACSS3, CNOT1, FAM169A, JPT1, USP32, TRIO, ARHGEF28, SLC45A4,
WDPCP, ATG7, SAMD3, SPIDR, WDHD1, WSB2, MYBL1, ANKHD1-EIF4EBP3, INTS4, SUSD1, BACH2, SEMA4B, NUCLEOLIN, POM121C, N4BP2L2, SMAD2, ANKHD1, KMT2E, CPT1A

Gene set: PMC4597608-12979 2015 42 MOESM2 ESM.xls-up Q3 Vs Q4-Unnamed 13
Study: PMC4597608
